Organism: Xenopus tropicalis
Source: Gene Ontology annotations
Aspect: biological process
Evidence codes: IEA electronic annotation

Genes annotated directly (1):
- mtpn (myotrophin): acts upstream of or within, IEA

GO term: positive regulation of cardiac muscle hypertrophy
Any process that increases the rate, frequency or extent of the enlargement or overgrowth of all or part of the heart due to an increase in size (not length) of individual cardiac muscle fibers, without cell division.
Identifier: GO:0010613
Parent terms: is a regulation of cardiac muscle hypertrophy; is a positive regulation of muscle hypertrophy
Regulates: positively regulates cardiac muscle hypertrophy
